mmu-miR-1901
Mus musculus, Enrichr library TargetScan microRNA 2017

Set type: predicted targets of a microRNA
Resource: http://www.targetscan.org/

Genes (133):
- Anxa11 (annexin A11)
- C1QTNF8
- Gnl1 (guanine nucleotide binding protein-like 1)
- Jcad (junctional cadherin 5 associated)
- Foxn3 (forkhead box N3)
- Ubp1 (upstream binding protein 1)
- Pml (promyelocytic leukemia)
- Nr2c2 (nuclear receptor subfamily 2, group C, member 2)
- Dlx1 (distal-less homeobox 1)
- Smim14 (small integral membrane protein 14)
- Cry2 (cryptochrome circadian regulator 2)
- Ammecr1 (AMMECR nuclear protein 1)
- Pde7a (phosphodiesterase 7A)
- Kcnn4 (potassium intermediate/small conductance calcium-activated channel, subfamily N, member 4)
- Dcp1a (decapping mRNA 1A)
- Txndc5 (thioredoxin domain containing 5)
- Npdc1 (neural proliferation, differentiation and control 1)
- Zbtb2 (zinc finger and BTB domain containing 2)
- Nrn1 (neuritin 1)
- Usp13 (ubiquitin specific peptidase 13 (isopeptidase T-3))
- Gigyf1 (GRB10 interacting GYF protein 1)
- Pole3 (polymerase (DNA directed), epsilon 3 (p17 subunit))
- Dmpk (dystrophia myotonica-protein kinase)
- Srsf3 (serine and arginine-rich splicing factor 3)
- Ncan (neurocan)
- Ash1l (ASH1 like histone lysine methyltransferase)
- Tlx2 (T cell leukemia, homeobox 2)
- Gpr162 (G protein-coupled receptor 162)
- Nt5c2 (5'-nucleotidase, cytosolic II)
- Akt2 (Akt serine/threonine kinase 2)
- Npas4 (neuronal PAS domain protein 4)
- Tep1 (telomerase associated protein 1)
- Ptpn11 (protein tyrosine phosphatase, non-receptor type 11)
- Kitl (kit ligand)
- C18ORF25
- Usp48 (ubiquitin specific peptidase 48)
- Ppargc1b (peroxisome proliferative activated receptor, gamma, coactivator 1 beta)
- Lrp2 (low density lipoprotein receptor-related protein 2)
- Atp6v1a (ATPase, H+ transporting, lysosomal V1 subunit A)
- Zfp365 (zinc finger protein 365)
- Cand2 (cullin associated and neddylation dissociated 2 (putative))
- Tlcd5 (TLC domain containing 5)
- Plcg2 (phospholipase C, gamma 2)
- Spef1 (sperm flagellar 1)
- Sorbs2 (sorbin and SH3 domain containing 2)
- Foxn4 (forkhead box N4)
- Mrpl15 (mitochondrial ribosomal protein L15)
- Rnf182 (ring finger protein 182)
- Hoxb4 (homeobox B4)
- Pik3c2g (phosphatidylinositol-4-phosphate 3-kinase catalytic subunit type 2 gamma)
- Ubtf (upstream binding transcription factor, RNA polymerase I)
- Gdap1l1 (ganglioside-induced differentiation-associated protein 1-like 1)
- Zcchc14 (zinc finger, CCHC domain containing 14)
- Ulk2 (unc-51 like kinase 2)
- Phf2 (PHD finger protein 2)
- Mtap (methylthioadenosine phosphorylase)
- Pnma8b (PNMA family member 8B)
- Dnajb2 (DnaJ heat shock protein family (Hsp40) member B2)
- Psme3ip1 (proteasome activator subunit 3 interacting protein 1)
- Dnajb1 (DnaJ heat shock protein family (Hsp40) member B1)
- Usp7 (ubiquitin specific peptidase 7)
- ZNF831
- Phtf2 (putative homeodomain transcription factor 2)
- Mafb (MAF bZIP transcription factor B)
- Fam135a (family with sequence similarity 135, member A)
- Mpp3 (membrane protein, palmitoylated 3 (MAGUK p55 subfamily member 3))
- Smad7 (SMAD family member 7)
- Rnf6 (ring finger protein (C3H2C3 type) 6)
- Sh3rf3 (SH3 domain containing ring finger 3)
- Sfmbt1 (Scm-like with four mbt domains 1)
- Socs4 (suppressor of cytokine signaling 4)
- Mical3 (microtubule associated monooxygenase, calponin and LIM domain containing 3)
- Cdk5r1 (cyclin dependent kinase 5, regulatory subunit 1)
- Arhgap39 (Rho GTPase activating protein 39)
- C10ORF55
- Elof1 (ELF1 homolog, elongation factor 1)
- Ebf1 (early B cell factor 1)
- Sec22a (SEC22 homolog A, vesicle trafficking protein)
- Ky (kyphoscoliosis peptidase)
- Mtus1 (mitochondrial tumor suppressor 1)
- Nkiras2 (NFKB inhibitor interacting Ras-like protein 2)
- Gpr63 (G protein-coupled receptor 63)
- Kcnip1 (Kv channel-interacting protein 1)
- Mreg (melanoregulin)
- Myo5b (myosin VB)
- Trim66 (tripartite motif-containing 66)
- Galnt1 (polypeptide N-acetylgalactosaminyltransferase 1)
- Cnst (consortin, connexin sorting protein)
- Hpcal4 (hippocalcin-like 4)
- Mical2 (microtubule associated monooxygenase, calponin and LIM domain containing 2)
- Mkrn1 (makorin, ring finger protein, 1)
- Spry4 (sprouty RTK signaling antagonist 4)
- Map4k4 (mitogen-activated protein kinase kinase kinase kinase 4)
- Lcor (ligand dependent nuclear receptor corepressor)
- Cttnbp2nl (CTTNBP2 N-terminal like)
- Cdyl2 (chromodomain protein, Y chromosome-like 2)
- Psat1 (phosphoserine aminotransferase 1)
- Pdss2 (prenyl (solanesyl) diphosphate synthase, subunit 2)
- Rnf44 (ring finger protein 44)
- Sgk1 (serum/glucocorticoid regulated kinase 1)
- Slc35d1 (solute carrier family 35 (UDP-glucuronic acid/UDP-N-acetylgalactosamine dual transporter), member D1)
- Rerg (RAS-like, estrogen-regulated, growth-inhibitor)
- Pdk3 (pyruvate dehydrogenase kinase, isoenzyme 3)
- Kcnab2 (potassium voltage-gated channel, shaker-related subfamily, beta member 2)
- Cog3 (component of oligomeric golgi complex 3)
- Suds3 (suppressor of defective silencing 3 homolog (S. cerevisiae))
- Erbb4 (erb-b2 receptor tyrosine kinase 4)
- Slc23a1 (solute carrier family 23 (nucleobase transporters), member 1)
- Rps19bp1 (ribosomal protein S19 binding protein 1)
- Srd5a3 (steroid 5 alpha-reductase 3)
- Rngtt (RNA guanylyltransferase and 5'-phosphatase)
- Trim25 (tripartite motif-containing 25)
- Ccdc191 (coiled-coil domain containing 191)
- Tacc2 (transforming, acidic coiled-coil containing protein 2)
- Mef2a (myocyte enhancer factor 2A)
- Tab3 (TGF-beta activated kinase 1/MAP3K7 binding protein 3)
- Ric8b (RIC8 guanine nucleotide exchange factor B)
- Timp2 (tissue inhibitor of metalloproteinase 2)
- Derl1 (Der1-like domain family, member 1)
- Grin2a (glutamate receptor, ionotropic, NMDA2A (epsilon 1))
- Etf1 (eukaryotic translation termination factor 1)
- Zfp503 (zinc finger protein 503)
- Ciapin1 (cytokine induced apoptosis inhibitor 1)
- Mdm4 (MDM4 regulator of p53)
- Ntng1 (netrin G1)
- Gpam (glycerol-3-phosphate acyltransferase, mitochondrial)
- Cebpd (CCAAT/enhancer binding protein delta)
- Pak6 (p21 (RAC1) activated kinase 6)
- Arpc1a (actin related protein 2/3 complex, subunit 1A)
- Ipo9 (importin 9)
- Slc2a3 (solute carrier family 2 (facilitated glucose transporter), member 3)
- Angpt2 (angiopoietin 2)
- Dmrta2 (doublesex and mab-3 related transcription factor like family A2)
